Organism: Homo sapiens
Source: Harmonizome dataset Pathway Commons Protein-Protein Interactions
Set type: interacting protein
Association: protein-protein associations from low-throughput or high-throughput protein-protein interaction data
Measurement: association by data aggregation

Genes (1570):
HADHA, PTBP2, CDC73, EPB41L2, FLNA, EIF4A3, GNAI3, MTREX, ACTR2, NRIP1, NOMO2, TIMM13, USP15, TOMM22, RPS4Y1, VCP, NCOR1, NDUFA5, RPS3A, ATP5F1A, KIF5B, GNL3, PRPF8, HSP90AB2P, G3BP1,
IGF2BP2, PDHA1, MROH1, PRPF19, NR2C2, ATL2, ZW10, AP1B1, PFKM, UBE2O, STUB1, PTK2B, HCFC1, CCN1, PSTPIP2, SDF2L1, SRRM2, CHD4, TSG101, MAGED2, TPX2, DIS3, PLA2G4A, IPO13, TTC39B,
SCFD2, UBN1, ARPC2, ATP4A, ANXA2, TUFM, PSMD7, ELAVL1, XPOT, ATP1A1, SPTBN1, SSRP1, CGN, SLC25A10, TOMM70, RPL7, PKM, MYL12B, NOP56, PABPC3, DHX38, LAD1, DIDO1, RAN, OLA1,
TRAFD1, ABCF1, RXRB, INTS13, MAPK1, S100A9, ATM, GPA33, ABCD1, WDR11, CTNNA1, TOR1AIP1, THOC6, MVB12A, CCT2, SMCHD1, SUN2, GSPT1, UBR2, U2SURP, CTTN, USP24, GANAB, GMPS, EXOC1,
NRDC, ALDH1B1, GTF3C1, ATP2A1, BICD1, BET1L, METTL13, MPP2, ACSS2, INTS12, CTNNB1, ARL1, DNHD1, APEH, KCTD12, TLN1, XRN1, TIAL1, GCN1, ERCC6L, HELLS, SF3A1, DARS1, CLTCL1, CDC16,
GTF3C6, NUP133, SF3A2, FLNC, INTS8, COQ8A, HLTF, AP1G2, SYNCRIP, SFPQ, LZTR1, MYO1D, SMARCE1, RACGAP1, VAC14, ZNF638, RHBDD2, DDX50, PSMA1, THRAP3, SUCLG1, NELFCD, PSMB4, YWHAB, UQCRC2,
EPB41L3, INTS1, MYL1, UBE2N, TRIM24, DDX47, RPS20, VPS35, PPP2CB, ERBB4, NEK9, HSPD1, RBBP7, GATAD2B, KPNA4, CDK2, GNAL, RRM1, ANKFY1, P4HA1, DPF2, ACLY, SLC3A2, MAP2K4, GART,
MED17, RARS1, EIF3L, MYO1E, CTPS2, TOP1, CCT8, MGME1, DDX6, KIFBP, RPL3, CPSF2, EIF4G1, ANAPC5, MARK2, AGK, NAP1L4, SLFN5, PTBP3, MAP2K7, LGALS4, PSMA7, ALG1, UBXN1, TUBB6,
LYAR, ATP5MF, ATP5F1C, MAIP1, TUBA4A, CASP3, SUPT16H, AGPAT5, MED4, FBXW8, SLC25A5, PPP2R5E, ARAP1, ATP1A2, WASHC5, PSMA4, CLGN, TUBGCP4, LYPLAL1, PCNA, PITPNB, PSMC1, POLR2H, MLF2, ESYT1,
CEPT1, EEF1A1, RPL21, OXSR1, DPYSL2, PTGS2, MRPS34, POLR2A, ZWILCH, DNAJA3, BLM, UBE2S, PCBP1, TOGARAM1, AP2M1, RMDN3, MRPS27, TARS2, PELP1, STAG1, CSDE1, SUPV3L1, AURKA, AASS, PRKCD,
PPA2, POLR1C, SNW1, SRSF2, FYTTD1, PCNT, HSPA8, PLS1, SART3, MSH6, RPS6KA3, SF3B3, AQR, PSMD4, MAPK8, STRN3, PRPF6, STX7, RAE1, PABPC4, MATR3, PPP1CC, COPS8, SCP2, RPN1,
MAP2K3, SHC1, XRCC5, MED12, GSN, TWF1, RBM4, RFC3, KLC4, SRSF6, CKAP5, PCF11, PDXK, STAB1, ARHGDIB, CLINT1, FEN1, HDAC1, HTATSF1, ADNP, HP1BP3, EIF4G2, RPS14, PPP6C, NR2F6,
CDC23, CHERP, CARS1, SNRPE, USP10, PPP2R2A, IRS4, SENP3, RANBP2, AFG2B, RPF2, PARVA, RPL31, DDX23, TRRAP, SERBP1, RPS6KA4, LRRK2, SLC25A12, GRK3, EXOSC6, SPEN, NUDT21, COX6C, H2BC13,
PUF60, PCBP2, SNUPN, COASY, SLC2A1, OSBPL8, SMC4, RAD18, SEC23A, BUB1, XRCC4, RBM25, RNPEP, RPL36AL, CLASP1, KDM1A, PRP4K, PPFIA1, HNRNPR, USP48, NCOA3, LIMS1, YTHDC2, ILKAP, EEF1A2,
GTPBP4, H2AC19, MCM2, RAC2, PRKDC, SYMPK, CDK3, DDX1, HLA-A, UBL4A, TALDO1, PLEK2, PIK3R4, ERCC3, PREPL, KIF5C, STAU1, RPS25, HNRNPD, PROSER2, FTSJ3, MICOS13, HAUS7, STAT2, NCKAP1L,
PRKACB, RPS9, PPIB, SETX, VWA8, DPM1, DNAJC13, CLTC, PLCD3, ILF3, IFIH1, KPNB1, VRK1, DPM3, EHMT1, RBM43, PSMD14, CANX, PLOD1, CHI3L1, RPL18A, BUB1B, DHX15, CALML5, CDC37,
TAPBP, RPS27L, MSH2, MYO1F, SREK1, TRMT1L, SEH1L, TMEM33, SRSF5, CPNE3, MARCKS, IPO5, NUF2, VPS36, RAB7A, DDX5, RPS6, RPS23, LARP1, IK, UBA1, DYNC1H1, RHOC, DHCR7, CDC42,
RNF130, MIDEAS, HSPB1, STAT3, CHD7, COPB2, LRRC47, HMGB1, FERMT1, MCM6, EXOC7, SCAMP3, HNRNPAB, CWC27, UPF2, ARHGAP1, PNN, HSPA9, RNF17, CNOT3, AP2A1, PWP1, PABPN1, PYGB, OGDHL,
UBE2M, SERPINB6, ACTB, RALY, EPB41L5, TUBAL3, CAND1, COXFA4, IPO8, GNA13, LONP1, DDOST, UCHL5, FANCI, RFC5, CDC27, MYO9A, PPP2CA, ANXA7, RPL8, H2BC3, ILK, HNRNPA1, NACC1, GNAT3,
ZC3HC1, ERAL1, RAB5A, RING1, RFX1, MYL6B, QARS, RPL29, CLN6, RAC1, PHB1, SEC24C, RPL32, RSU1, YME1L1, KLC1, NF1, GARS1, RPL23, TRIM28, NR2F2, GNL2, MYO15B, CUL4B, HNRNPA3,
PSMD12, TOX4, ATP6V1B2, COPS3, SNAPC4, MYLK2, PYCR1, ACTA2, EIF2D, COPA, TUBA1A, SPRR1B, RPS6KA2, SEPTIN11, MED23, LTN1, THOC2, ATP2B2, SNRPA1, ANAPC1, NFKB2, ARRB1, PPP2R1B, RPS26, RBM47,
MRPS9, H1-2, DMAP1, ACTN2, ABCF3, ATP2A3, CAPG, RAB5C, EXOC2, PRKAG1, DNM3, RAVER1, FBL, MYC, SEPTIN7, VPS4A, MYO6, CCNB1, MACF1, KIF4A, TPM3, RUVBL2, PSMC2, MAX, IDH1,
GTPBP1, SNRPD3, ATP6V1H, DOCK2, RPL17, EIF2S3, VPS33B, MED12L, AHCY, COPB1, USO1, EXOC4, PRPF31, RBM7, ARID1A, XPO1, ASB2, NUDC, PMS2, OTULINL, EFTUD2, RRP12, SMARCAD1, CFL1, NUP37,
SRSF1, LUC7L2, CBS, FLNB, MRPS5, HSP90AB1, PRCC, AFG2A, TUBGCP2, MRPS21, RBBP5, BID, SQSTM1, DLGAP4, LBR, MAT2A, SEPTIN2, KTI12, STT3A, CAP1, WIZ, LDHAL6A, RAF1, HNRNPC, TP53,
SCRIB, ETF1, EIF3F, SAR1B, GFAP, RBM17, ST13P4, RO60, CAPZA1, CYFIP1, GDI1, SSR1, CPSF3, RPS24, MVP, GNB3, HK1, TAF12, HIP1R, NDUFS2, XRCC6, BZW1, TUBB1, SLC25A4, DTYMK,
ATG2A, EIF3H, ARHGEF1, NEK6, NDUFS3, EZR, RAB8A, PFKFB2, BRIX1, SMC1A, PSMC4, TRUB1, INTS6, HEATR3, BAG6, TRIM21, SRP54, ECT2, CYRIB, FDFT1, ACTN1, KIF5A, ACTR3, PABPC1L, ATP2B3,
VDAC1, BUB3, S100A11, COG6, FKBP8, LMAN2, BSG, NDUFB4, KDELR2, MINPP1, VTA1, AARS1, NCLN, PI4KA, CCT5, DLST, SMARCA5, ACTL6A, HSPBP1, SNRPD1, TPT1, CPSF4, PFKP, ACTN3, SFXN3,
DNAAF5, DNM2, YWHAQ, RBBP4, EIF4ENIF1, MAPK3, LRRC59, RPL12, SLC1A5, AP2B1, ANXA6, SYNGAP1, UBE2Q1, CAMK2G, FOXK1, EEF1D, RPS8, MORF4L2, NUP107, ARPC3, ATG7, MBD3, IGF2BP1, ESR2, COPE,
SMAP1, ACAD11, SNRNP40, DDB1, ACTR1B, HACL2, SART1, NELFB, FLG, CTNND1, PLS3, RPS18, ATP2B1, HSP90AA2P, ACACA, SMG1, NCAPD2, TUBGCP3, PARP4, GBE1, ANLN, TUBB2B, EPRS1, HR, GCDH,
HNRNPK, CLTA, NAT1, BRD2, MED16, PRRC2C, STXBP2, SMARCC2, LCP1, HSP90B1, RAD50, CDC5L, PSMB1, CD9, CPSF1, HYOU1, MORF4L1, ENAH, ELMO1, MYBBP1A, TUBB4B, SRSF4, ORC2, DHX8, TUBG1,
DIMT1, PTGES3, NCBP1, PELO, NOMO1, ATP5F1B, RCOR1, PPP1CA, GFPT1, AURKB, MARS1, GNE, GBA1, AHNAK, RPL23A, SND1, TCOF1, ATAD3A, FNTB, SNX2, CDK12, DNAJA1, CSE1L, C11orf58, APBB1IP,
YLPM1, MAPKAP1, HSPA5, TMOD3, VPS33A, COPZ2, CLPP, ESYT2, ZMPSTE24, IDH2, GPS2, PPP2R5C, FIP1L1, RPL4, RBMXL2, MAD2L1, MX1, DDX21, DNAJB1, SUMO1, BCLAF1, HSPA6, SIN3A, UBC, SNRPF,
TMPO, CHEK1, WAPL, DYNC1I2, MED27, RBM15, SRSF7, RIOK1, SPTAN1, XPO6, SHROOM3, EIF3D, AP3S1, AP2A2, CDC20, FMR1, GTF3C4, PES1, GNAI2, ARFGEF2, DRD1, GSDME, NUDCD1, PSMA5, DHX9,
AKR7A2, OSBP, RBMX, PICALM, MED1, ATXN10, RFC2, PHACTR4, ENO1, MED13, PDHB, SLC25A19, NIBAN1, ETV6, RPS6KB2, VSNL1, AP1G1, PPP6R3, PDCD6IP, PRDX4, RPL18, LDLRAP1, DNM1L, SMC3, DDX46,
FAF1, LMNA, XPO5, ACTG2, ESR1, IARS1, MOGS, PSMC3, PSMD1, HIC2, INTS3, ALDH2, SAMHD1, ANXA11, MYO1C, TTC27, LRRC40, KANSL1, HNRNPA0, OSGEP, ERLIN1, ZBTB7C, PSMD3, HSP90AA4P, EDC4,
ERGIC2, THOC1, CSTF3, SLC34A2, HNRNPH1, TARS1, CLCF1, KPNA2, DOCK8, USP7, GEMIN4, VASP, RAB1A, GOLGB1, GOLGA4, GEMIN6, ADRM1, MAD1L1, SURF4, PDIA6, RPS4X, IRAK1, PKN2, PTBP1, HNRNPU,
PRPF3, HSP90AB4P, PAK1, IPO9, CPT1A, LASP1, ANPEP, PTPN14, DDX41, TUBB, WDR33, ORC3, NPM1, PSMD6, ARF1, SLC25A13, GLMN, HSD17B12, SCYL1, VPS51, PLIN3, HSPA4, DHX16, DSTN, DIAPH1,
PTER, YBX3, SCYL2, ADK, RPL3L, TPP1, CHD3, FHOD1, ZNF326, CST4, U2AF1, HNRNPF, EIF2S2, IDH3G, KRI1, ALYREF, DDX39A, PSME4, TANC2, EPPK1, SMARCD1, CDK9, GTF3C5, RAD21, COPS4,
HDLBP, LDHB, COLGALT1, DDX42, KIF27, IPO7, COPS6, TRAP1, UPF1, CCDC106, TIMMDC1, M6PR, SMN2, PRDX1, PGRMC1, G6PD, GOLGA3, PIP, IQGAP3, FUOM, HADHB, MRPS22, AKAP9, KIF2A, MSH3,
POGZ, STARD10, TNPO2, RPN2, RCN2, ARCN1, SLC25A1, LRWD1, DNTTIP1, SEC31B, ELMO2, EEF2, EIF4G3, RPL14, XRN2, SMARCA2, AFG3L2, MRPL45, RAB10, SEC61A1, ABCB7, ATP1A3, AKAP8L, EXOC5, EEF1G,
MRPS31, ATAD1, RACK1, MYH9, ANXA1, ZNF281, SEC63, FIG4, ELOC, IKBKB, MELK, UMPS, MYO5C, RPS15A, PSMA2, SRP14, SRP19, BCAS2, RAB11A, DHCR24, TPR, CPSF7, PRR4, UBE3C, FBXW7,
ERP44, CCT6A, POLR3D, MAGED1, PUM2, SARS1, CHD1L, OPLAH, MSN, FUS, EXOSC10, IDH3B, AKAP8, HBS1L, KHSRP, EIF2S1, VPS4B, MCM7, PSMD5, MAP2K2, MAP7, HES4, VDAC2, DCTN1, WRNIP1,
CDK1, GNAO1, RPLP0, SNRNP200, SMTN, NUP93, SRSF3, RAB5B, NDC80, ERCC1, HDAC2, CAMK2D, CYB5R3, ZNF121, STAT1, NONO, KNTC1, RPS13, SNRNP70, SF3B4, HUWE1, TUBB3, GATAD2A, SIPA1L2, LRRC1,
KIF21A, CNP, G3BP2, SRPRA, SIPA1L3, SMARCC1, UBA5, CCNT1, ALDH18A1, WASF1, NTPCR, WDR6, SNRPB2, RPS7, CAD, SDF4, RANGAP1, ITPK1, RPL7A, AIMP1, SKP1, STAG2, EIF3B, TUBB4A, GULP1,
IKBKG, FUBP1, CARD9, ARF5, LENG9, MED24, PURA, COPS7B, DEPDC7, DDX52, RAB1B, PRPF40A, SORBS1, RPS5, BRD8, HEATR4, TAF5L, RFC4, FARSA, SEC61B, PLAA, FOXK2, PSMC6, CCDC85C, ARF4,
HSPA12A, EIF5B, KIF11, SSR3, KATNAL2, RPL10A, NEDD4, RBM10, PPM1D, ATP1A4, YY1, LRPPRC, DDX19A, RPS16, SLC7A6, CSK, SERPINB8, CUL1, PRMT5, SRP68, PSMC5, RBM39, NDUFS1, MYO1B, BABAM1,
TIMM23, ADD1, TUBB8, RPS3, IKBIP, SF3A3, DDX3X, NUP160, IMPDH2, SUGT1, NUP205, MTA3, POLE, DYNC1LI2, PPT1, FBXO6, BCL7C, BZW2, MLH1, PGM3, SEPTIN9, NUP153, CAPZB, EPB41, ERGIC3,
MTHFD2, MYO3B, SLC25A21, SLC25A33, SDHA, DHX33, BRD4, ATR, LAP3, SCAF8, HNRNPA2B1, SCCPDH, NCOR2, TKFC, MDN1, EIF3G, FAF2, LRRC8C, ARFIP1, ETFA, SHOC2, TUBA1B, DNAJB6, SEC23B, ARGLU1,
PRKRA, HAT1, NRG1, SERPINH1, HNRNPM, CAPN2, CPSF6, HSPA4L, ACTA1, BAG2, HSPH1, SGTA, PAK4, NDUFA8, CLPX, KMT2D, RTCB, SFXN1, CUL2, SUMO3, NBPF8, ATP2B4, POLR2B, FANCD2, TUBA3E,
APOL2, TRIP12, BCAP31, HSP90AA1, EXOC3, SSR4, RNH1, NAT10, MRPS2, CNOT10, DNM1, PHB2, TLN2, PSMD11, ANAPC7, MRPS15, CCT3, DCTN2, NCSTN, TECR, RPL11, MYL6, CYFIP2, MCM3, TAF9,
CNOT1, CCT4, SET, STIP1, PDCD6, DNAJA4, KPNA1, YEATS4, GET3, PLK1, BPNT1, TAOK1, BAZ1A, MTA1, SRSF11, CES2, DYNC1LI1, PFKL, GALK1, GAPDH, PPP2R1A, RPL22, ATAD3C, ELP1, IGHA1,
ACSL5, CNOT12, TARDBP, PSMD13, API5, MYH14, CCT7, PAXIP1, VIM, HEATR1, PTGES2, ALDH1L2, EEFSEC, RNF2, LPCAT1, TNFAIP2, SRP72, SPTLC1, SUMO2, COPS2, LDHA, ROCK2, ACTN4, HCFC2, SRPRB,
HARS1, GNA14, GLUD1, RFX5, SLC25A24, CDC42BPB, PDLIM7, ALAD, SLC25A3, CDC42EP1, CTPS1, CWC15, DDX20, ABCE1, EIF4A2, TAGLN2, HNRNPH3, ANAPC2, ARHGEF2, PHLDA3, MSH5, PLOD3, UBQLN1, NDUFB8, IQGAP1,
NUP155, HACD3, ALDH8A1, NSUN5, SLC25A6, MLKL, MAGEE2, GNA12, SMC2, EIF3E, PTCD3, NIPBL, PKP3, EHD4, ACOT8, CDIPT, TEX10, CAT, RRBP1, ECPAS, CORO7, LANCL1, ACTG1, SQOR, RPL5,
RIF1, THAP1, NFIC, SCO2, GFPT2, EMD, TIMM50, DNAJC9, SH3BP1, COPS7A, EFHD2, COPG1, EIF4A1, WDR62, KTN1, DOCK5, GPN1, RBM45, SLC39A7, IQGAP2, SMARCB1, DNAJA2, RUVBL1, ASPH, TCP1,
CAPZA2, PRPS2, TUBA1C, PLEC, DHX40, DNAJB11, SCN1A, FAM120A, GNAS, COPZ1, PRKACA, ASS1, ATRX, TMED10, COG4, PRMT1, KIF2C, UBA7, LPCAT2, SF3B1, FASN, PSMB5, MRE11, SF3B2, ATP5MK,
MED14, LARS1, PABPC1, UNC45A, TOP2A, EWSR1, PSMA3, KHDRBS1, XPO7, PABPC5, C1QBP, RPS6KA1, WDR5, RPS11, MMS19, CUL3, RPS2, HIGD1A, SNX12, PSMB3, SSUH2, RPLP1, IPO4, PIP4K2C, VARS1,
CHD8, NCKAP1, RPL36, ANXA4, PARVB, OGDH, ACIN1, WDR18, TNPO1, NOLC1, CDKN2AIP, ERLIN2, YWHAE, ACSL4, GTF3C3, SRRM1, IGKC, TBL1XR1, RAB11B, LETM1, WASF2, ARHGEF7, SIRT7, SNRPA, HASPIN,
BABAM2, CCAR1, ARHGAP4, TAF15, PARP1, NCAPH, CLASP2, PRDX3, RPS27, ATP2A2, CYRIA, NUCLEOLIN, EHD1, PAICS, HIRA, SLC16A1, DDX17, EP400, USP39, RNF32-DT, GTF3C2, EBNA1BP2, AGR2, MYO9B, DRG1,
ITGB2, NBN, CHTF18, LMO7, MTA2, TP53I3, PBRM1, CLP1, RCC2, AP3B1, COPS5, DSP, POLR2E, CARD10, PPIA, GIGYF1, ATL3, FAR1, CNN1, OAT, RPL13AP3, POLR3E, CNOT11, DOCK1, DDX19B,
PRKCA, RPL19, STK24, RBM14, NSF, U2AF2, BTAF1, CKAP4, EIF2B4, PPP1CB, ATP6V1A, HAX1, RNGTT, DDX39B, SERPINB1, ATP5PO, MYL12A, ACTR1A, MYH11, COG1, CCDC22, NADSYN1, SLC25A22, POLDIP2, PLRG1,
PUM1, PRPH, IDH3A, LAS1L, XPO4, WDR77, BCR, MRPL44, ELF2, ASAH1, MCM4, EPS8L2, KNL1, NCAPG, SLC7A5, GRK2, ILF2, RPP30, NIBAN2, DIAPH3, NAP1L1, LAGE3, SLC25A11, TRIP13, POLD1,
CHM, TTK, SLIT2, SLK, IMMT, RPL24, RPL6, GTF2I, PSMD2, RPS19, BRD7, RPL13, EIF3I, SEC22B, PDIA3, KARS1, PHGDH, SFI1, AIFM1, CUL4A

Set: COPG2
coatomer protein complex, subunit gamma 2.  (NCBI Entrez Gene Database, 26958)
Link: http://www.ncbi.nlm.nih.gov/gene/26958
